Set: WM88
Species: Homo sapiens
Database: Harmonizome dataset CCLE Cell Line Gene CNV Profiles
Description: cell line derived from skin (Cancer Cell Line Encyclopedia)
Set type: cell line
Association: gene-cell line associations by copy number variation of gene across cell lines
Measurement: copy number variation by microarray

High copy number (363):
RBM33 CNTNAP3B ANKRD30BP2 ITGB6 CIMAP1B ARPP21 OR2T11 GOLGA6L1 OR2T10 GOLGA8DP ANKRD20A9P DISC1 TSNAX-DISC1 NRXN1 LINC00317 DSG4 LINC00308 LINC00919 LINC02911 CFHR5 D21S2088E CFHR2 TM4SF20 OR52N5 LINC00320
DPY19L2P2 WHAMMP1 CFHR3 FMN2 ERBB4 PHKB ETV1 HLA-DRB5 GOLGA6L6 HLA-DRB1 CHEK2P2 NCAM2 CFHR4 TMPRSS15 GOLGA8CP HLA-DRB6 LINC03147 YY1P2 C21orf91 NXPH2 SPOPL C21orf91-OT1 REREP3 CHRFAM7A OR4N4
NALF1 ZNF718 MIR99A MIRLET7C OR4M2 OR4N3P CHODL HNMT HERC2P3 ZNF385B LINC01549 BAGE MIR125B2 CABIN1 ANKRD20A11P CXADR BTG3 LIPI NRIP1 DISP1 HSPA13 SPATA31A6 SAMSN1 SAMSN1-AS1 LOC388813
LOC646214 CXADRP2 ABCC13 RBM11 TAF1A HHIPL2 BAGE2 BAGE4 BAGE3 LOC100288637 ZNF595 MIA3 BROX FAM177B AIDA MIR3654 SERTAD4-AS1 UTP25 SERTAD4 HSD11B1 G0S2 MIR4260 SYT14 CFHR1 LOC727924
POTED CEP350 FAM163A TOR1AIP2 TOR1AIP1 PLXNA2 TRAF3IP3 C1orf74 IRF6 CAMK1G ROCK1 LAMB3 HLX CDH7 MTARC1 NPHS2 TDRD5 LPGAT1 KCNH1 BRINP3 CDH10 DYRK3 MAPKAPK2 IL10 IL20
IL19 PTGS2 PLA2G4A LINC02817 MIR29B2 LOC148696 MIR29C RD3 LINC00467 TRAF5 NEK2 SLC30A1 RCOR3 DUSP10 GREM2 CD34 CD55 IL24 LHX4-AS1 FLJ23867 QSOX1 LHX4 NSL1 TATDN3 FLVCR1
FLVCR1-DT ANGEL2 VASH2 CR2 CR1L PFKFB2 YOD1 FCMR C4BPA C4BPB FCAMR PIGR C1orf116 RASSF5 SRGAP2B MAPK10 NBEAP1 CR1 TAF5L URB2 ABCB10 CD46 MIR3121 ANGPTL1 RPS10P7
PABPC1P2 ODR4 OCLM PDC PFN1P2 LOC653513 ASMT AKAP17A TOR3A FAM20B BATF3 NENF SNORA16B GARIN4 MIR205HG MIR205 INTS7 MIR3122 KIAA1614 RGS2 RGS13 RGS1 GUCY1A1 LINC00102 CD99P1
PACC1 PROX1 LINC00538 ACTA1 NUP133 RALGPS2 CSRP1 RPS6KC1 SPHAR PRG4 TPR IVNS1ABP GS1-279B7.1 SMYD2 EIF2D TSNAX CD99 MIR664A SNORA36B ATF3 RAB3GAP2 AURKAP1 EGLN1 LOC440704 MIR215
MIR194-1 IARS2 PLCXD1 GTPBP6 UBE2T PPP2R5A DTL LOC644669 MAP10 NTPCR ELF3 ABL2 MIR1231 RGSL1 LINC00272 GLUL TEDDM1 RNF187 ZNF281 CCNQP1 LINC00862 MIR5191 ACVR2A ORC4 NR5A2
HHAT C1orf115 IKBKE MIR1278 RNF2 GLRX2 PHLDA3 DDX59 KIF14 RAB4A CTSE MIR3156-3 HMCN1 DHRSX ZBED1 DISC2 CRLF2 ASMTL-AS1 IL3RA SLC25A6 CSF2RA MIR3690 TIMM17A SNRPD2P2 LINC00582
NIBAN1 XG EXOC8 SPRTN GPR37L1 KCNIP4 ACBD6 SIPA1L2 LMOD1 MARK1 CYB5R1 KDM5B PCAT6 ADIPOR1 BPNT1 LINC00685 AVPR1B RUMY1 RPS7P5 RNPEP CENPF TNNT2 LAD1 TNNI1 ZNF648
SLC30A10 EPRS1 RNU5F-1 RNASEL LOC284648 RGS16 PTPRC ZEB2-AS1 RGS8 NAV1 DUSP5P1 ATP6V1G3 RHOU RO60 UCHL5 MIR1537 TTC13 ARV1 IGFN1 TMEM9 MIR4735 ZP4 LOC100130331 RGS18 RGS21
GGPS1 MIR4666A H2BC26 H2AC25 GRID2 H3-3A FAM89A MIR1182 P2RY8 ASMTL PTPRVP FSAF1 LOC149373 GNPAT PTPN7 RCSD1 SHISA4 IPO9 ARL8A B3GALNT2 TBCE MPZL1 STYXL2 GPA33 MAEL
MIR4742 GALNT2 CNIH3 ADORA1 MYOG LOC148709 MGAT4EP RABIF PPFIA4 PPP2R3B PPP1R12B BTG2-DT BTG2

Low copy number (629):
TTC22, HDAC7, OR10P1, ARHGEF16, ZMIZ1, LDLR, GLIS1, CHRDL2, TRAPPC4, PDE4D, GRM6, TMLHE, MIR3656, RPS25, SDC1, LPAR3, CENATAC, PEPD, YPEL2, XYLT2, SEMA5B, SBF1, GPC1, XKR5, ERCC2,
TG, SLA, C1QB, HTR6, HCG4B, SOAT2, SAMD13, GABRB2, LOC440040, MIR100, MIRLET7A2, MIR548AI, UNG, MSRA, NCOR2, PPP1R26-AS1, TBC1D3H, LRRC32, ARCN1, TMEM25, TTC36, DDX6, LOC100131626, ATP5MG, UBE4A,
CD3G, CD3D, SLC37A4, CD3E, HYOU1, MPZL2, HINFP, DPAGT1, C2CD2L, HMBS, H2AX, VPS11, NLRX1, NHERF4, ABCG4, LOC100506801, TMEM201, MIR4786, PRAG1, MMD2, EXPH5, GLI1, NELFE, TGFBR3, CHN1,
ABCA4, SCN10A, CXCR5, IGFBP7-AS1, SKIC2, BCL9L, RASSF8, CTBP1-DT, FUT6, LINC00410, DEFA6, SLC36A4, TNS2, IZUMO1R, HEPHL1, VSTM5, MED17, MIR1304, SCARNA9, TAF1D, SNORA25, SNORA18, SNORA8, SNORA1, SNORA40,
SNORD5, SNORA32, SNORD6, BKGD, ANKRD49, MRE11, PIWIL4, CWC15, KDM4D, SRSF8, KDM4E, TEX44, MIR4493, LOC341056, BSX, HSPA8, CRTAM, CLMP, MIR125B1, BLID, REG1A, SULF2, JHY, SIDT2, TAGLN,
LOC100652768, PCSK7, RNF214, CEP164, FXYD6, BACE1, BACE1-AS, IL10RA, SCN4B, SCN2B, MPZL3, MIR3167, KIRREL3-AS3, RPUSD4, GSEC, SRPRA, SIRAL1, FOXRED1, EFCAB11, PPP1R26, LINC02907, MEGF8, ASB2, OAF, LOC649133,
POU2F3, TRIM29, IFT46, TLCD5, PHLDB1, TREH, TBCEL, MCAM, THY1, C1QTNF5, RNF26, USP2, USP2-AS1, MFRP, DRC12, CDON, KLHL29, MIR5095, IQSEC3, FLNA, FUT3, CD300C, TIMM22, DYTN, MTNR1B,
ZNF623, GPR83, PANX1, LARGE-AS1, CEP295, CBL, AMOTL1, C11orf97, MIR4490, OR8D4, OR6X1, OR6T1, OR4D5, OR6M1, TMEM225, OR10S1, VWA5A, OR8G2P, OR10G4, OR10G9, MIR100HG, OR8B2, OR8B3, OR8D2, OR8B8,
OR8B4, OR8G5, OR8G1, KDM4C, OR8D1, PANX3, FYRD1, SPA17, SIAE, NRGN, VSIG2, ESAM, ALDH3A1, OR8B12, HEPACAM, HEPN1, OR8A1, LOC100631378, CDKN2A, ZPR1, APOA5, FXYD2, FXYD6-FXYD2, TECTA, APOA4,
JAML, CCDC15, TMEM218, CCDC88C, KIRREL3-AS2, ST3GAL4, TIRAP, DCPS, PUS3, HYLS1, FEZ1, PATE4, STT3A, PATE2, ACRV1, CHEK1, PATE1, PATE3, MRPS2, PIERCE1, PCSK9, KMT2A, LOC283299, OR5E1P, SLC25A43,
FBXO40, XYLB, FUT5, KRTAP10-7, PGAP1, JRKL, CCDC82, KANK4, DEUP1, MIR3667HG, CSMD1, DDX25, SC5D, TMEM229B, CHAT, CYP2E1, PLEKHM1, TBC1D3C, MIR3183, ZNF202, OR10G7, OR10G8, MSANTD2, MIR1260B, ROBO4,
UNC5C, CCL4L1, CCL4L2, ADGRD1, ADAMTS17, SESN3, PAFAH1B2, BUD13, SIK3-IT1, APOC3, FAM76B, CEP57, APLP2, NFRKB, TMEM45B, ZBTB44, ST14, SENCR, ADAMTS15, PRDM10-DT, FLI1, KCNJ1, PRDM10, B4GALNT4, KCNJ5-AS1,
LINC00900, EI24, SAXO1, FUT4, COL15A1, PRRG3, GAS7, SMIM9, SNORA56, HCN1, TRIM28, BTN2A1, GFUS, LOC286359, PARP12, SPATA19, THYN1, JAM3, ACAD8, VPS26B, CCL3L3, CCL3L1, B3GAT1, IQSEC1, IFT22,
ROBO3, MYRIP, APOA1, KCNJ5, ARHGAP32, ARHGEF12, NECTIN1, GNA14, NEDD9, DKC1, GRID1, NCAM1-AS1, ANKK1, MIR4301, CLDN25, TMPRSS5, NXPE2, FAT3, ZW10, CHMP2A, UBE2M, IQGAP2, JRKL-AS1, ENDOD1, NCAPD3,
GLB1L3, SMCO4, GRAMD1B, GABRR2, LOC100132078, MIR4491, C11orf87, HCG22, FRY, GARIN2, DHX38, SNX19, BARX2, CHRNA7, CDYL2, PLEKHH1, CUX1, MPP1, TTC12, HTR3A, USP28, HTR3B, REXO2, NXPE4, RPS6KA2,
MZF1, LDB2, CAMK1D, SRGAP3, MTMR2, DDX10, IGSF9B, MIR4697, GLB1L2, LAYN, HOATZ, MIR34C, MIR34B, RDX, POU2AF1, ARHGAP20, FDX1, PIH1D2, CRYAB, TEX12, IL18, FDXACB1, NKAPD1, C11orf52, DIXDC1,
DLAT, HSPB2, HSPB2-C11orf52, ALG9, PPP2R1B, POU2AF2, COLCA1, CKMT1A, ELMO1, GCLC, SIK3, TMPRSS13, ADAMTS8, PALS1, TMPRSS4, TRAK1, FBLN2, ENTREP2, CADM1, NNMT, NXPE1, LOC100131691, PLET1, NTM, SLC37A2,
GLIS3, BCO2, SDHD, TIMM8B, LINC00051, BTG4, POU2AF3, ZC3H12C, CFAP68, PTS, SIK2, SLC35E1, APBA2, CTBP1, RBM7, C11orf71, CENPBD2P, B3GAT1-DT, LOC100128239, MSANTD4, GPR35, AASDHPPT, LOC643923, SLN, ALKBH8,
MYO19, POGLUT3, ACAT1, SLC35F2, HIRA, CEP126, ANGPTL5, PTP4A3, CFAP300, CASP12, CASP4, MMP8, MMP10, MMP1, MMP27, MMP3, WTAPP1, MMP20, TMEM123, SP140L, TP53AIP1, TNNI3K, CLCN4, DIP2A, ZBTB16,
FRMD4A, DRD2, DZIP1L, PIK3R1, DDI1, CARD16, STH, KBTBD3, ELMOD1, MIR3920, ARHGAP42, ATM, NPAT, CUL5, TXLNB, CASP1, MMP12, BIRC2, CARD17P, CARD18, BIRC3, NCAM1, SMIM35, FPGT-TNNI3K, TMEM163,
LINC00654, LINC00701, MAPT-IT1, MIR4472-1, C11orf65, PPP2R2C, CASP5, SORL1, MMP13, DCUN1D5, MMP7, MIR4693, AJAP1, RGS6, TSPEAR, SLC6A12, LOC643733, DSCAML1, MIR4492, UPK2, CFAP47, RCL1, RPL23AP64, FOXR1, CSMD3,
DDX11L2, RAB39A, SMOX, GRIA4, YAP1, SPPL2C, GS1-24F4.2, ETS1, UBASH3B, LINC01387, FAM138B, IRAK2, ECE1, KIRREL3, FAM86B2, UNC5A, ALK, MROH5, MAPT-AS1, DEFB1, GARIN1B, MAML2, LINC00971, KDM4B, PLGRKT,
FAM86B1, MIR548F5, C8orf48, WASH2P, LRRC37A4P, MCPH1, AQP12B, AQP12A, GUCY1A2, MIR548AJ2, STARD13, MIR3926-1, MIR3926-2, MTARC2, LONRF1, NTAN1, KIF1A, GRIK4, SPRYD3, MAPT, CDKN2B-AS1, PPP1R3B, MIR4660, PKNOX2, ERI1,
COL23A1, JAZF1, PDGFD, FAM47C, MIR124-1HG, MIR124-1, MIR597, FARS2, CLDN23, BIN1, MYH11, DEFB134, TRPC6, LINC00965, PRSS3P2, LARGE1, SYK, SLC25A1, PGR, DYNC2H1, MFHAS1, CD274, GSTT4, TBC1D3B, LINC00208,
USP17L4, TNKS, USP17L1, TRMT9B, ERMP1, LOC100506990, LOC157273, SLC35G5, CLTCL1, RIC1, DEFB135, TDH, CDH13, PDCD1LG2, CRHR1, NEIL2, MIR1322, MIR598, KANSL1, FAM167A-AS1, APBA1, DEFB136, MOB3B, FAM90A2P, TSNARE1,
SOX7, MB21D2, RAB3C, LOC100272216
